# Tudcabil

Organism: Homo sapiens
Source: DSigDB
Evidence: ChEMBL activity

Targets (1):
- PLA2G1B (phospholipase A2 group IB)
